# SRY (sex determining region Y)

Organism: Homo sapiens
Source: ChEA3 tissue library, pancreas
Content: genes co-expressed with the factor in samples of this tissue

Co-expressed genes (300):
TBL1Y AFP FAT3 AKR1D1 RPS3AP42 DAB1 TRIM71 GLDC ZNF560 FBN3 FLRT3 RNF19BPY SELENOP CCDC141 MGST2 PGAM1P9 CGA ZNF48 SOX4 HMGCS2 PCDH15 PABPC4L TLN2 CDH2 B3GALT1
PLSCR5 RPS4Y1 IGF2BP1 PCDHB5 RGN SPHKAP PLA2G12B SMLR1 RP11-415I12.2 HAO2 LAMA1 GLYATL1P4 NLGN4Y RBP4 ZFP42 NR6A1 H3C12 KCNH5 CPN1 EIF1AY CDH6 MRPL22P1 IPO5P1 AMOT PRSS35
SYTL5 ATP2B1 LIN28A ZNF84 NNAT SLC2A3 OTX2 FZD5 PRTG MTTP TBX20 ANGPTL3 OR4K8P APOE CRB3 LRP2 CLDN19 FLRT2 H3C6 ZIK1 TRPC4 SRSF12 ADAMTS9 LIN28B TET1
RP11-366M4.19 CNTNAP4 DIPK2A UNC13C LL0XNC01-131B10.2 NUDT4 CTD-2265D6.2 DCAF12L2 MICOS10P4 ZNF826P APOA2 UNC93A BTN1A1 RP3-378P9.2 MSANTD3-TMEFF1 H3C8 H1-5 USP9Y ACTC1 HTR1E FGFR2 MYL7 AC012078.2 MYL3 RELN
TAFA4 TAC3 EFNB2 MYH4 APOC1 ZNF749 PRDX2 KIF26B TAGLN3 ACVR2B ADAMTS19 RNF152 MAGED4B GUCY1A2 ZNF286A LRIG3 DNMT3A TUBB3 NDUFB11P1 OR4E1 TMSB15B SALL4 COL4A6 MYL6 NCAPD2P1
PITX2 TMEM141 DPY19L3 BMPR1B ARSFP1 SP8 FZD7 PKIB H2BC10 PLEKHA8 C1QL1 TLE1 FBXL21P LAPTM4B KRTAP9-4 TRIM24 NTS GHR ARL5B JADE1 RP11-643A5.1 PCMTD1P2 OLIG1 TBL1XR1 RP5-967N21.2
PEMT ECRG4 SEC61B ASB12 RP11-346C16.6 HEPH RP11-106E7.1 APOB PCDH10 RP13-362E11.3 RP11-973N13.5 KB-1410C5.4 RP5-916O11.3 CASP6 CNTN6 H3C7 H3C13 SESN3 ERLN DPPA2P1 TMA7 RP11-304C16.3 SLC30A10 COL25A1 DPYSL3
PHPT1 SSR4 COX6C INPP5F GJA1 CAVIN4 CBX2 PPP1R3A UBL5 ARMH4 CRHBP FREM2 CLCA1 KLF2P2 MYH10 F2 CD72 RP11-366M4.14 AE000659.41 PRXL2A RP11-719N22.1 RP11-275A14.1 RP11-132E11.3 PPIB AL121578.5
ADAMTS16 MAGED2 PXDN ATP6V1G1 DUSP5 NICOL1 ARHGAP42 H2AC13 RP11-586D5.3 SOCS2 TGFBR3L NUPR2 OR10T2 SLC22A7 RP4-775C13.3 SNRPGP1 CD63 COA3 CCDC8 SIM1 ADAM3B ZNF428 TMEM160 PDSS1P1 HNF4A
ZFY DMRTA1 ABHD14A TTN KRT10 SHISAL2B CUTA C18orf32 PCDHA10 NPM2 AF121897.4 TRIL FNBP1L KDM5B BNIP3P29 SOAT2 SCAND1 PROKR1 FN1 IP6K2 AC079150.2 KIT TSPY15P TDRD7 VCAN
BEX2 MMP16 ATP6V0B MARCHF11 ZNF730 ARL16 RP11-299A16.1 GRIP1 HUNK FFAR4 ZNF260 RP4-597N16.1 MTATP6P27 BMP10 SELENOH LRP6 HIC2 RP11-685B14.3 GPRC5C THA1P HMGN3 VWCE RP11-62G11.1 FXYD2 NDN
OCIAD2 COL2A1 DDX3Y PET100 CD200 SMIM18 TENM3 H2AC7 SNCAIP GREB1 RP11-90P5.1 MZT2B RP11-33I11.3 CCND2 HSPD1P18 KRTAP19-3 AGO1 RP4-551E13.2 AC104131.1 FAM174A COX6CP4 GTF2IP4 SERF1B HMGB1P38 OR5B17
